GO term: pancreatic A cell development
Species: Xenopus tropicalis
Database: Gene Ontology annotations
Description: The process whose specific outcome is the progression of a pancreatic A cell over time, from its formation to the mature structure. A pancreatic A cell is a cell in the pancreas that secretes glucagon.
Identifier: GO:0003322
Synonyms: pancreatic alpha cell development
Parent terms: is a epithelial cell development; part of pancreatic A cell differentiation
Aspect: biological process
Evidence codes: IEA electronic annotation

Genes annotated directly (1):
- pax6 (paired box 6): acts upstream of or within, IEA
